# tubulin-glutamic acid ligase activity

Organism: Canis lupus familiaris
Source: Gene Ontology annotations
Aspect: molecular function
Evidence codes: IBA biological aspect of ancestor; IEA electronic annotation

Catalysis of the posttranslational transfer of one or more glutamate residues to the gamma-carboxyl group(s) of one or more specific glutamate residues on a tubulin molecule.

Genes annotated directly (2):
- TPGS1 (tubulin polyglutamylase complex subunit 1): enables, IBA
- TTLL1 (TTL family tubulin polyglutamylase complex subunit L1): enables, IEA

Genes annotated directly: enables, IBA; IEA (8):
- TTLL11 (tubulin tyrosine ligase like 11)
- TTLL7 (tubulin tyrosine ligase like 7)
- TTLL5 (tubulin tyrosine ligase like 5)
- TTLL4 (tubulin tyrosine ligase like 4)
- TTLL6 (tubulin tyrosine ligase like 6)
- LOC479047 (tubulin tyrosine ligase-like family, member 13)
- TTLL9 (tubulin tyrosine ligase like 9)
- TTLL2 (tubulin tyrosine ligase like 2)

Identifier: GO:0070740
Synonyms: tubulin glutamylase activity; tubulin-glutamate ligase activity
Parent terms: is a protein-glutamic acid ligase activity
